MKN-45
Homo sapiens, Harmonizome dataset Klijn et al., Nat. Biotechnol., 2015 Cell Line Gene Expression Profiles

Human gastric adenocarcinoma, established from the poorly differentiated adenocarcinoma of the stomach (medullary type) of a 62-year-old woman. (BRENDA Tissue and Enzyme Source Ontology, BTO_0001225)

Set type: cell line
Association: gene-cell line associations by differential expression of gene across cell lines
Measurement: gene expression by RNA-seq

High expression (1275):
LIN7C, ENTPD5, CCDC34, ING3, CEP295, LGR4, PSPH, ST7-AS2, PAK1, TES, HYOU1, SNHG8, SRSF8, KLHL27, ZNF619, PACRGL, CDKN2AIP, ST7-OT3, ALKBH3, GIN1, FAM204A, TAF1D, MAT2A, TYW1, PLA2G12A,
UBLCP1, ST7, INTS12, KCNIP4, NHS, JRKL, USP3, GGCX, UGGT2, ALAS1, REPS2, SMIM15, COX11, TBC1D15, BKGD, GALNT7, PPIA, METTL15, ZNF770, MISO1, GMDS, PNPLA8, TSPAN3, TMEM182, PEX13,
XPOT, SIRAL1, CAPZA2, CANX, HSD17B12, MDM2, SNHG12, MET, HMBS, SNORD15A, RPP38, PUS3, LARP1B, ZNF410, CRCP, GSPT1, PTPRB, GRPEL2, INTS14, TMEM218, MIA2, MDFIC, MIER3, DTWD2, NUMB,
ST7-AS1, NEK4, B4GALT4, METTL14, RAB21, CAPN5, MTIF2, STAG3L4, SARS1, SNHG32, RPS25, PGGT1B, ZFX, GPT2, SOCS6, METTL6, GOSR1, SINHCAF, LSM8, GFPT1, CBR4, ZFAS1, EPB41L4A-AS1, PECR, ARCN1,
RP9, ATAD1, SENP6, IPO11, PPIL1, AP1AR, AVL9, EEF1E1-BLOC1S5, CFAP69, SPMIP4, LZTFL1, DNAJC3, MRE11, TRIM25, CAND1, SAR1B, CNOT2, SNHG29, CYCS, SEPTIN7P2, EIF2S2, SGK2, ASB7, GSTCD, ST7-OT4,
NARS2, HIGD1A, CCT6A2P, C7orf25, SNORD49B, LLPH, MRPL30, MRPS10, RPP14, C15orf40, SPAG1, USP3-AS1, ASL, CHORDC1, SGPP2, MBNL2, CCNH, RBM3, RPS3, ABHD17C, DYRK2, NUP107, EI24, NDE1, YAE1,
VKORC1L1, GGACT, GTF2H3, KCTD6, BORCS7, BECN1, EEF1E1, CMC1, MIR3614, TTC19, MED19, THUMPD1, POLR1F, TCP11L2, FRA10AC1, MIX23, PRELID3B, PLEKHA1, ZNF605, RPS18, AEN, TTLL13, ARIH1, BBS12, HLCS,
ABHD13, DPY19L1P1, RPS14, PDZD8, THAP12, ZNF19, ARMCX5, ZNF140, PAFAH1B2, TIMCC, TSLIG2, LTK, RABGEF1, MYO6, FAM135A, ETV1, MARCHF5, NIPSNAP2, NLRX1, ENTR1, SMCO4, TIMM9, TMED2, MPZL3, NT5C3A,
HAPSTR1, CES3, AAGAB, CCNB1IP1, VRK2, VTA1, CHCHD2, RNFT1, MTUS1, SNX13, ERI2, NRAV, GTF2IRD1P1, NOSTRIN, CFAP263, DCP1A, YEATS4, CMTR2, LPIN2, TRIAP1, TARS1, DYRK4, STK38L, STEAP2, DENR,
VHL, SBDS, ESCO1, NOL7, CCDC174, CEBPG, LOC441242, RPS4X, LSM5, NUBPL, WDR73, DNAH7, DIMT1, MAP2K6, DLG3, TMEM141, TGDS, IDE, SLC12A2-DT, AGPAT2, SIAH1, TRIM2, FYRD1, HSPA9, CAGE1,
BDP1, APOOL, COQ6, FPGT, BNIP1, STT3A, DPH6, TMED10, FASTKD3, MORF4L2-AS1, MCU, AIMP1, CCDC82, ZDHHC20, TXNDC9, RPL14, RPS15A, ZNF165, COQ5, CNTD1, TMEM168, LOC100507577, MARS1, FUT4, YIF1A,
RETREG1, MNAT1, SLC25A46, ZNF624, CSTB, ZNF408, SPAG16, FBXO22-AS1, FBXO22, SNHG1, RNU7-1, RAB3IP, PUS7L, EXOC6, GSTO2, CTPS2, TMEM39A, RDH11, TIRAP, SEPTIN10, AFTPH, GSKIP, DNAL1, RAB6A, PLS1, MED10,
ZNF561, SAT1, ZC3H8, ZNF649, DPAGT1, RTRAF, SIAE, TBX6, EAF1, MORC4, IL13RA1, SDC4, PRKAB1, MRPL32, YIPF6, ACER3, COA3, STAMBPL1, MRPL48, ZNF391, TMED7, ZNF451, ZMYM5, GCFC2, SCAND2P,
KICS2, BBS1, MANBAL, EHHADH, MYNN, PTCD2, MECOM, GSPT2, FAM241A, DNAJC15, FGD4, PLIN4, SEPHS2, RAB5A, SLMAP, NUDT12, KMT5B, TMEM248, SDHAF3, MRPS17, RWDD2B, NIFK, IBTK, RNF6, THAP5,
NMD3, SUCLG2, POLR1H, OTUB2, METTL5, PKD1L1, KIF2A, PCNP, BTF3, TIGAR, KNOP1, C2orf15, SUMF2, TAF9, INPP5A, UBE4A, IFTAP, MCCC2, CTBS, ANKRD49, ZNF621, RPS27L, HKDC1, STEAP1, CMPK1,
FAM3C, EHHADH-AS1, KIF9, RIOK2, ACOT2, DUSP11, MED18, ATXN7L3B, NPHP1, CWC27, ZNF35, SRFBP1, GCNT1, HYKK, RNF145, CYSTM1, TSPAN12, MLKL, ARPIN-AP3S2, ZNF562, ZNF614, SNHG15, ACSM3, MRPS18B, TBCK,
RFT1, DCTD, TMEM144, MRPL46, CWC15, ERN2, NSRP1, PDHB, RPS23, TLCD3A, NUP88, SLK, ANK3, LINC00471, RESF1, PDZK1, GAS5, ZNF396, BLOC1S2, ZNF283, ZPR1, COPZ1, KATNBL1, AGMAT, LBH,
TRAK1, CAMK2D, SIRT1, SAXO6, FCHO2, TRUB1, OSBP, ORC4, PRSS54, TENT2, LOC493754, TPT1, MANF, SLC60A1, LAMP3, IFNGR2, DNTTIP1, ZSCAN16, MRPL45P2, CHD1, SEL1L, IQCK, LOC400590, TMEM170A, DDIT3,
ARL4A, IFT43, TSEN15, KCNJ5-AS1, MRPS35, RRN3, PLRG1, ZNF620, TCEAL4, BBOF1, TRAPPC6B, ZSCAN12, CCDC51, BLOC1S5, RPS27A, STK24, CLP1, ZNF383, ITGAE, CIDEC, TRAPPC13, TRAPPC4, UBE2E1, BBS10, RAB33B,
TRAM2-AS1, UTP15, POC1B-GALNT4, CLGN, COMMD10, ATP5MG, ZNF713, GARS1, TIMM10, DUS4L, LOC285074, ADNP2, ZNF774, AP3S2, MRPL3, GTPBP10, ANAPC16, BOLA2, GALNT4, SPRY1, RIOX1, MAGT1, NIT2, TM9SF2, TLCD2,
IER3, CFAP36, MRPL45, FBXO4, SERPINB1, DNAJC21, ALKBH1, CBLL1, FAM169A, PTP4A1, GOLPH3L, ZNF268, ZXDB, PTPN4, RPS6KB1, PRKAA1, ORC5, ARRDC4, TRMT10A, TNFRSF11A, MAP3K20-AS1, SOWAHC, CDC16, GDE1, MARVELD2,
USP54, DRC12, ST6GAL1, FHL2, GOLGA5, ZNF416, CASP6, ATF1, SMAD5, CCDC90B, ENTPD3-AS1, RPP38-DT, MYO7A, CLINT1, MRPL42P5, ZCCHC8, UQCRC2, VPS35, AGGF1, PPCS, CMBL, EXOSC8, LCMT1, CPSF2, ASNS,
ACSL3, MID1IP1, PSMD7, SCRN3, CATSPERZ, APEH, RBMXL1, EDC3, MIS12, TYW5, BOLA3-DT, CCT2, UNC5CL, CDC50A, SLC25A38, IQGAP2, ANKMY2, SNORA32, TAX1BP1, MBTPS2, EXOSC1, KLHDC2, PCID2, YARS2, SLC4A5,
PTP4A2, ANAPC1, SERP1, BOD1, GRAMD1C, BCL10, EPB41L5, RPL34, RPL35A, ZNF419, GNPNAT1, ACAD11, TRIB3, HEATR4, KLF3, TM9SF3, GPALPP1, PFKFB2, PIERCE1, CLDN12, RNASE4, IREB2, ANG, SMIM7, PPP1R36,
UNC50, KIF18A, RAB1A, PCBD2, MRPS22, PRSS12, PARG, DNAJC17, ZNF571, TMBIM4, PGM2L1, PSMA4, CSNK2A2, EFCAB7, STPG1, PPP2R5C, ATP9A, TP53RK, MRPS9, ZMPSTE24, RPLP1, GPD1L, ADPRM, AQR, SNORA69,
SHMT2, ZNHIT6, HGD, PIGA, TMEM69, RIOK1, RPS29, GPATCH2, HERPUD1, STARD10, TMEM205, LCK, RIOK3, FRS2, RBMX2, ZNF445, ZNF26, ZNF613, STAM2, VILL, RPL32, ATPSCKMT, PRELID2, SLC9D1, ZNF765,
UBXN4, PNPT1, TMLHE, RAD17, ZNF664, DNAJC10, UQCC2, RSL1D1, GPBP1, FAM86C2P, LIPH, ING1, TCAIM, MMUT, MED7, EIF2S3, CFL1P1, ZNF180, PRKAR2A, COA8, PPA2, AXDND1, ZNF32, CHMP4A, RPL10A,
LGALS4, SNW1, NDUFA9, ZNF420, CLIC1, ZNF202, MTO1, TBC1D31, NME6, NCOR1, ZNF24, RPL37A, LARS1, CISD2, CNIH1, ACP6, SC5D, OSTC, MXD1, PNO1, MED17, SLIRP-OT1, LOC100294145, FAM8A1, KALRN,
DNAJC2, KCTD18, TNFRSF21, NHLRC2, SLC12A2, HNRNPA1L2, PPM1L, SRPRB, MRPL11, CHAC2, MFHAS1, TNFSF12-TNFSF13, WDR11, TET2, ROCK1P1, GAS5-AS1, VPS11, PIK3R1, PRR15L, RALA, GFUS, HDAC1, ZNF146, ZNF564, SRPK1,
FBXO21, CCDC91, C3orf38, ZNF30, BCL2L2, PLBD1, SACM1L, IQCH-AS1, ZNF461, RIOX2, SLC30A5, ATE1, SLC37A4, GOLPH3, RYR1, TOMM70, ANAPC10, UFM1, MTM1, MAGI1, MTHFD2, GDPD1, ETFA, TMEM231, SKIC3,
TSN, C6orf52, RPE, TXNL4A, SIRT5, ZMYM2, UNC119B, RPL27, HSBP1L1, ZNF740, CHCHD4, ANKRA2, LDHD, FCGRT, CDNF, TBC1D30, CYP4V2, SNORD89, PTPRJ, EIF5, KLF4, LARP7, RPL22, MAP2K5, DPP8,
ARF6, GLB1L2, LYPLAL1, ME1, SEC61G, BAIAP2L1, CGRRF1, GATM, MTMR6, FLVCR1, FAM86JP, DDX52, POC1B, NAA30, DIS3L, ARL15, TMEM167B, TMEM45B, MRPL21, CTH, LOC727896, ZNF329, NOS3, PPP1R8, PIGK,
ATP5PO, MTREX, SEC24A, GDF15, C17orf75, METTL22, ARG2, MRPL19, PP2D1, CHURC1, SCAMP1, CCNI2, BCDIN3D, COX5B, SLC25A26, LIG4, TNFRSF10D, MRPS18A, CHMP2B, GPR35, SPATA17, MIR4469, OSCP1, LOC100507291, PIGH,
GALNT1, RPF1, PYGB, RPS27, IFT52, ASB8, STAMBP, AKAP7, ALG5, FPGT-TNNI3K, CCDC122, METTL18, IQGAP1, YARS1, UBA5, OGFOD1, RAI14, CLPX, CCDC125, TNFSF13, ZNF566, LYRM1, COX5A, TRMT5, USP7,
IDH3A, RPRD1B, CGAS, ZNF622, GUSB, CABLES1, SUCLG1, RNF41, IL17RE, SRP19, TTC39B, ARHGEF12, COA1, OLA1, CYB5D1, BUD31, PARN, RPL36, HACD2, FZD5, JPX, ETFRF1, ZNF233, SLC16A4, FBXO25,
IFT46, SEC11A, CEACAM1, C1RL, TMED4, CCDC191, MTX3, DDX18, EEF1G, SATL1, PHF3, MINDY3, ZCRB1, TMT1A, STK26, PDE4C, RPL31, PALB2, RPS24, MTFMT, MTMR2, SCOC, S100A4, F2RL1, MARF1,
RPL26, THUMPD3, IFRD1, ZNF888, SRA1, CCDC43, DEF6, AKR7A3, SIL1, CAPN7, EIF1, MANSC1, MNS1, ADCK1, TRMT10C, ZNF600, SMIM11, CNOT11, C10orf88, AZI2, PDE12, NDUFS4, RAD1, DPCD, APOC1,
C1GALT1, SCYL3, LFNG, COMMD2, THAP10, AK3, RP9P, ZNF543, SELENOF, RPL4, CRBN, PKN2, ZRSR2, DIAPH2, SPATA7, ZNF92, BBS4, SLC18A2, SPIRE1, ZNF615, YTHDC2, TOP1, PPP1R3B, SNHG17, BRIX1,
NIFK-AS1, PLEKHB1, NSA2, COPB2, SESN2, USP16, BMP4, INO80C, ZBED8L, AHR, KDM6A, CDK7, DEPTOR, CNOT10, TMEM87B, CLNS1A, UBE3A, ARL14EP, ULK4, ATG9B, MAD2L1BP, PEX3, MTERF1, POLR1B, ZBTB14,
DNAAF4, ZNF627, LTV1, YWHAB, EPHB4, ERLEC1, RPS19, PRPH, MRPL47, SELENOP, ZNF507, PSMC4, MTRR, FCF1, DRC2, CSNK2B, RPS6, VPS53, OSBPL3, JMY, THOC1, FLVCR1-DT, TAMM41, ZNF77, ZNF438,
NDUFAF2, FEM1C, CCDC152, RPS10-NUDT3, GPANK1, DHRS4-AS1, LRP6, FAM86C1P, GCC2, HINFP, RPGR, LARP4, NOMO3, KLF10, WAPL, WHAMMP3, TMEM184C, WARS1, RSPH1, KDM4A, NUDT19, DNAJB11, RNF214, UBE2D2, LRRC49,
EHBP1, RPH3AL, ZNF354A, SPA17, RAD50, UBE2F, TBC1D8B, ITCH, NFE2L2, EIF4E3, XTBD1, RPL15, RBAK, SETD2, VEGFA, ARL6, RAB38, PPP2R3C, PCTP, ZNF426, DNAH3, EIF1AX, RPUSD2, SLC43A1, PPM1A,
ABHD6, ZBTB44, DOCK6, TMEM250, NKAP, BUD13, EIF3M, ZNF816, CFAP298, DCTN4, SAMD13, GRTP1, SKIC8, EMC7, SPON1, STXBP3, RBM41, ARPIN, PIR-FIGF, RBPJ, CEP57, PIR, CMTM6, CD2AP, JAG1,
API5, RNF13, AARS1, GP1BA, RPL5, NFKB1, DNAAF4-CCPG1, RAP1B, RPS10, PHF14, WDR5B, LRP5, PTPRH, RAB20, PPIL3, SLC45A3, ZNF449, DNAJC19, NAE1, PLCH1, FRRS1, ZNF317, TCF7L2, PPP4R3A, BAG5,
RPLP0, CPD, GAR1, TOM1L1, TMT1B, MRPS16, TTC33, CSTF1, FBXO16, FUCA2, TNFRSF10C, ESRP1, ETV5, SLC67A2, TTC8, PSMD9, KIF1B, ACOT1, ZNF780B, DCP1B, KIAA0753, CCPG1, NDUFAF3, PRPF38B, ZDHHC1,
MOB4, RCAN1, PRKAG1, ZNF639, NFU1, PPIB, STOX1, VPS37B, VWA5A, LOC100507283, LRRC8B, DNAJB9, ANXA4, RAB3GAP1, LYSMD3, DTWD1, MRPL52, GHITM, TMF1, PHB2, CIB1, CDC42SE2, GTPBP2, LANCL2, SPCS1,
LONP1, PPID, ZNF780A, SPCS2P4, PMEL, EFCAB11, DNM1L, LMTK2, SOX9, SLC39A5, IMPACT, RFTN2, OXNAD1, SORL1, ZNF254, ZNF273, ZNF236, ERN1, AK8, ZNF44, PPA1, COG3, DDB2, ZSCAN12P1, HDDC3,
IDH1, ZFP64, WDR89, SKIL, SAYSD1, CCNT1, NDRG2, MAGOHB, RPS17, TUBE1, PPP3R1, OCRL, UBP1, HDGFL3, CREB3L1, SEMA4G, ACOX2, ECT2, ULBP1, GRB10, TSPAN31, SFMBT1, ZNF239, ZNF845, MYH11,
ANAPC5, EIF1B, FIGNL1, ZNF14, SNORA25, SIX1, GADD45A, ARL5B, RABGAP1L, INHBE, FKBPL, ADIPOR2, EHF, PDCD6IP, RMP64, TRIM13, MAIP1, PRPSAP2, EEF1A1, EPHA10, GPR160, TMEM254, SLC37A1, CDH1, MMGT1,
SLC25A33, KIF9-AS1, H2BC15, CPT1A, HMG20A, ZFP69, STN1, IGF2BP3, BCDIN3D-AS1, DHX35, PIK3CB, RNF7, URGCP-MRPS24, LIMD1-AS1, SLC11A2, TOMM20L, DSTN, MAOA, TWF1, RHOT1, HBEGF, GLOD4, BRK1, ANKRD31, MOCOS,
SIRT4, UBAC2, PLCE1, SH3BGRL2, MRPS24, ALOX12B, MYG1, CCT6B, RPAIN, SRPRA, SH2D4A, EEF2, TMEM50B, LRBA, ZNF700, ENOX2, PCK2, DIABLO, RACK1, LOC728730, TSPAN13, NSUN3, CHP1, TXNIP

Low expression (337):
MPG, XAB2, BABAM2, LOC100506518, ASB16-AS1, GUK1, FAXDC2, GUCD1, UNKL, FHIP2B, EIF3J-DT, SNRNP25, SNORD14B, FAM234A, SPG7, NPRL3, SPSB3, FKBP15, YPEL1, NRBP1, CCDC28B, PNPLA6, PRR4, GNRH1, HPS5,
TESK1, SNORA64, SERHL2, RBX1, IPPK, ATP6V0C, CARD19, SNAPC2, DGCR11, RASA4B, HSDL2-AS1, SBSPON, PABPC4, SNORD12, AXIN1, LOC171391, C8orf44, CD72, SNORD54, MFAP4, RRP7BP, CYB5R1, LOC100652925, RBM14, BICD2,
RAB26, PPIL2, ASB16, MIR210HG, TSR3, BAIAP3, CRTC2, AGBL3, NTPCR, NPIPB11, RPL19P12, PNPLA2, NAALAD2, TELO2, RNPS1, FAT2, PMS2P9, MRPL55, BABAM2-AS1, CUTA, LOC100505771, WDR37, TARDBP, LOC100128361, RBM12B,
DUOX1, CHMP1A, LZTR1, MAP3K3, RBM19, SNORD50B, SNORA52, ARHGAP33, DEGS1, STARD3, SNORD4B, SNORD23, UBAP2, RIC1, POLD1, RANGAP1, B3GAT3, SLC25A22, SNORD57, SCOC-AS1, ZNF213-AS1, POLR3H, ALCAM, PTDSS2, CASKIN1,
POLR2L, HNRNPL, GEN1, KIF17, MCOLN1, WDR88, LOC554206, LOC100129148, ELAVL1, TBCD, ZC3H18, SELENOO, MAP2K7, TBC1D24, RHOT2, WDR26, MIR1248, LMF2, CALM2, FBXO31, TAPBPL, LOC100506124, CCDC107, TSPYL4, NRM,
MAEA, HAGHL, DNAJA1, WDR91, LOC729603, UQCR10, UBAP2L, TSSK3, DCAF4L1, ADGRG2, STAB2, PHRF1, CYB5R3, LOC124685, PSMB7, ZDHHC12, CLCN7, NUMBL, LOC100506235, SEPSECS-DT, PKMYT1, PHF1, NCAPH2, CFAP73, ZDHHC18,
MTR, FUZ, MYL6, PET100, STUB1, SLC75A1, RETREG2, GRK4, ARID1A, SNORD100, SNORA66, RNF38, MIR4749, NT5DC3, DEF8, GTPBP1, TRIM3, ROGDI, CHN1, MCM5, CENPO, MAPK7, CDC25B, SRRM2-AS1, PPP6R2,
KCTD2, KLHL22, MYLK4, GPN3, MIR4742, KRABD2, FAAP100, C12orf76, NOL12, ARHGAP30, SNORD17, CENPP, GNG3, NUDT16L1, KCTD10, ITGB1BP1, ARF1, SNORA10, RNH1, MIR3653, AP2A2, TACC3, MORC2, STMP1, P3H4,
ILK, ARHGEF39, SOCS5, MIR3620, TLN1, LOC100133039, TUBGCP6, C20orf204, SYCP2, PSMB4, SNORD125, DNASE1, ARRDC1-AS1, KLHL36, FHIP1B, SNAP29, HDGFL2, NAP1L4, DYRK1B, MICAL3, UCP3, GAPVD1, SNORD86, MAP7D1, TEDC2,
CYB561A3, GTF3C2, LOC100129034, LUC7L2, AHDC1, TAF1C, GAPDHS, DDX54, AP2A1, CDAN1, LINC01311, ATG2A, PPM1G, SGSM3, NAA60, TUBA1A, SDHAF1, TBL3, HECTD4, RIC8A, VAMP1, YWHAQ, C21orf58, KLHDC4, SMPD1,
ARHGEF18, SNORA81, PLB1, AMPD2, PANK2, PI4KA, MIR4461, LINC01126, PCGF3, CRIPT, SLC31A2, STRN, SH3BP5L, PCED1A, LOC100286925, LRRC14, VCP, DDT, SLC38A12, PDCL, TRAPPC12, ADD1, MED15, SNORD68, DNAJB4,
LOC256880, MT-TN, EIF4ENIF1, PTOV1, LOC100132352, MYO9B, C19orf47, MIR3682, GIT2, PGS1, TRIM45, MT-ND6, SRGAP2, ABCB6, LRRC24, SNORD56, SNORA3B, MBD5, TSPAN4, STON1, LOC100132272, TCF25, KIFC1, MRFAP1L1, LAGE3P1,
LOC100507316, ZSWIM4, PPM1F, RRP7A, CEP131, TULP4, ESS2, LUC7L3, GCNT7, PLA2G15, DDTL, FBXW2, UBOX5-AS1, LOC100506459, APAF1, GABPB1-AS1, PBXIP1, LOC143666, AGBL5, POLR2A, SNORD119, NEU1, PGAP6, ZBTB46, CTBP1-AS,
GTF3C2-AS1, LOC100289230, GNPTG, DHX57, WBP2, MIR4453HG, LZTS3, MIR4667, NDUFB2, SRRM2, NICOL1, GAK
